# embryonic hemopoiesis

Organism: Xenopus tropicalis
Source: Gene Ontology annotations
Aspect: biological process
Evidence codes: IBA biological aspect of ancestor; ISS sequence or structural similarity

The stages of blood cell formation that take place within the embryo.

Genes annotated directly (2):
- hhex (hematopoietically expressed homeobox): acts upstream of or within, ISS
- lmo2 (LIM domain only 2): involved in, IBA

Further genes annotated to more specific terms (1):
nap1l1

Identifier: GO:0035162
Synonyms: embryonic haematopoiesis; embryonic haemopoiesis; embryonic hematopoiesis
Parent terms: is a hemopoiesis; is a embryonic organ development
Child terms with annotated genes: primitive hemopoiesis (1)
